Organism: Homo sapiens
Source: miEAA, miRWalk GO mature

microRNAs (9):
- hsa-miR-26b-5p
- hsa-miR-16-5p
- hsa-miR-31-3p
- hsa-miR-10a-5p
- hsa-miR-10b-5p
- hsa-miR-335-5p
- hsa-miR-148b-3p
- hsa-miR-192-5p
- hsa-miR-186-5p

microRNA set: GO0046881 positive regulation of follicle stimulating hormone secretion
